Organism: Homo sapiens
Source: Enrichr library Elsevier Pathway Collection
Set type: genes taking part in a curated pathway
Resource: http://www.transgene.ru/disease-pathways/

Genes (10):
- JAK3 (Janus kinase 3)
- STAT1 (signal transducer and activator of transcription 1)
- STAT5B (signal transducer and activator of transcription 5B)
- IL2RB (interleukin 2 receptor subunit beta)
- IL2 (interleukin 2)
- IL2RG (interleukin 2 receptor subunit gamma)
- IL2RA (interleukin 2 receptor subunit alpha)
- STAT3 (signal transducer and activator of transcription 3)
- STAT5A (signal transducer and activator of transcription 5A)
- JAK1 (Janus kinase 1)

Gene set: IL2R -> STAT Signaling
